WP_FACTORS_AND_PATHWAYS_AFFECTING_INSULIN_LIKE_GROWTH_FACTOR_IGF1_AKT_SIGNALING
Mus musculus, MSigDB 2026.2.Mm, WikiPathways

Factors and pathways affecting insulin like growth factor IGF1 Akt signaling

Exact source: WP3675

Members (31):
- Tnfsf9 (tumor necrosis factor (ligand) superfamily, member 9)
- Pdk1 (pyruvate dehydrogenase kinase, isoenzyme 1)
- Foxo1 (forkhead box O1)
- Igfbp2 (insulin-like growth factor binding protein 2)
- Itgb1 (integrin beta 1 (fibronectin receptor beta))
- Igfbp1 (insulin-like growth factor binding protein 1)
- Igfbp5 (insulin-like growth factor binding protein 5)
- Tnfrsf1a (tumor necrosis factor receptor superfamily, member 1a)
- Acvr2b (activin receptor IIB)
- Tnf (tumor necrosis factor)
- Igf1 (insulin-like growth factor 1)
- Trim63 (tripartite motif-containing 63)
- Prkab1 (protein kinase, AMP-activated, beta 1 non-catalytic subunit)
- Rps6kb1 (ribosomal protein S6 kinase B1)
- Ppargc1a (peroxisome proliferative activated receptor, gamma, coactivator 1 alpha)
- Igfbp4 (insulin-like growth factor binding protein 4)
- Igfbp7 (insulin-like growth factor binding protein 7)
- Pld1 (phospholipase D1)
- Smad2 (SMAD family member 2)
- Mtor (mechanistic target of rapamycin kinase)
- Pten (phosphatase and tensin homolog)
- Mstn (myostatin)
- Irs1 (insulin receptor substrate 1)
- Igfbp6 (insulin-like growth factor binding protein 6)
- Igfbp3 (insulin-like growth factor binding protein 3)
- Jkamp (JNK1/MAPK8-associated membrane protein)
- Nfkb1 (nuclear factor of kappa light polypeptide gene enhancer in B cells 1, p105)
- Akt1 (Akt serine/threonine kinase 1)
- Smad3 (SMAD family member 3)
- Ilk (integrin linked kinase)
- Igf1r (insulin-like growth factor I receptor)
